Organism: Mus musculus
Source: Mouse Genome Informatics, Mammalian Phenotype annotations of single-gene genotypes

Genes whose perturbation gives this phenotype (116):
- Tgm2 (transglutaminase 2, C polypeptide): Tgm2<tm1Gml>/Tgm2<tm1Gml> PMID:12205028
- Adipor1 (adiponectin receptor 1): Adipor1<tm1Tka>/Adipor1<tm1Tka> PMID:17268472
- Sgms1 (sphingomyelin synthase 1): Sgms1<tm1Kenw>/Sgms1<tm1Kenw> PMID:21115496
- Mbd2 (methyl-CpG binding domain protein 2): Mbd2<tm1Bh>/Mbd2<tm1Bh> PMID:34420035
- Gls001: Gls001/Gls001<+> PMID:18056790
- Hprt1 (hypoxanthine phosphoribosyltransferase 1): Hprt1<tm1(Ins2-HBEGF)Herr>/Hprt1<tm1(Ins2-HBEGF)Herr> PMID:20364121; Hprt1<tm1(Ins2-HBEGF)Herr>/Y PMID:20364121
- Slc2a4 (solute carrier family 2 (facilitated glucose transporter), member 4): Slc2a4<tm1Mch>/Slc2a4<+> PMID:9334720
- Agpat2 (1-acylglycerol-3-phosphate O-acyltransferase 2): Agpat2<tm1Garg>/Agpat2<tm1Garg> PMID:19187773; Agpat2<Gt(OST438470)Lex>/Agpat2<Gt(OST438470)Lex> PMID:21051554
- hlb437: hlb437/?
- Candy2: Candy2/Candy2
- Htr2c (5-hydroxytryptamine (serotonin) receptor 2C): Htr2c<tm1Jul>/Y PMID:9771748
- Pttg1 (pituitary tumor-transforming gene 1): Pttg1<tm1Sme>/Pttg1<tm1Sme> PMID:12626748
- Agap2 (ArfGAP with GTPase domain, ankyrin repeat and PH domain 2): Agap2<tm1.1Kye>/Agap2<tm1.1Kye> PMID:21720388
- Cdk4 (cyclin dependent kinase 4): Cdk4<tm1Bbd>/Cdk4<tm1Bbd> PMID:10319860
- Cav1 (caveolin 1, caveolae protein): Cav1<tm1Mls>/Cav1<tm1Mls> PMID:22326219
- Candy4: Candy4/Candy4
- Pedm14: Pedm14/Pedm14<+>
- Sec61a1 (SEC61 translocon subunit alpha 1): Sec61a1<m1Gek>/Sec61a1<+> PMID:19934005; Sec61a1<m1Gek>/Sec61a1<m1Gek> PMID:19934005
- Glo1 (glyoxalase 1): Glo1<Gt(VICTR48)1493Lex>/Glo1<Gt(VICTR48)1493Lex>
- Ildr2 (immunoglobulin-like domain containing receptor 2): Ildr2<Dbsm1-DBA/2J>/Ildr2<Dbsm1-DBA/2J> PMID:18654634
- Wfs1 (wolframin ER transmembrane glycoprotein): Wfs1<tm1Koks>/Wfs1<tm1Koks> PMID:21031341
- Ncoa3 (nuclear receptor coactivator 3): Ncoa3<tm1.1Bwo>/Ncoa3<tm1.1Bwo> PMID:20534466
- Wrn (Werner syndrome RecQ like helicase): Wrn<tm1Led>/Wrn<tm1Led> PMID:16330174
- Ctsl (cathepsin L): Ctsl<tm1Cptr>/Ctsl<+> PMID:19664906
- Slc2a2 (solute carrier family 2 (facilitated glucose transporter), member 2): Slc2a2<tm1Thor>/Slc2a2<tm1Thor> PMID:9354799
- Clock (clock circadian regulator): Clock<m1Jt>/Clock<m1Jt> PMID:20562852
- Eif2ak3 (eukaryotic translation initiation factor 2 alpha kinase 3): Eif2ak3<tm1Dron>/Eif2ak3<tm1Dron> PMID:11430819; Eif2ak3<tm1Drc>/Eif2ak3<tm1Drc> PMID:11997520
- Myd88 (myeloid differentiation primary response gene 88): Myd88<tm1Aki>/Myd88<tm1Aki> PMID:19357791
- Gt(ROSA)26Sor (gene trap ROSA 26, Philippe Soriano): Gt(ROSA)26Sor<tm31(H1/tetO-RNAi:Insr)Arte>/Gt(ROSA)26Sor<+> PMID:17376804; Gt(ROSA)26Sor<tm1(H1/tetO-RNAi:Pdpk1)Mrl>/Gt(ROSA)26Sor<+> PMID:21493594
- Nkx2-2 (NK2 homeobox 2): Nkx2-2<tm1Jlr>/Nkx2-2<tm1Jlr> PMID:9584121; Nkx2-2<tm2.1Suss>/Nkx2-2<tm2.1Suss> PMID:22056672
- Trarg1 (trafficking regulator of GLUT4 (SLC2A4) 1): Trarg1<tm1a(KOMP)Wtsi>/Trarg1<tm1a(KOMP)Wtsi> PMID:26629404
- Serpine1 (serine (or cysteine) peptidase inhibitor, clade E, member 1): Serpine1<tm1Mlg>/Serpine1<tm1Mlg> PMID:16735799
- Gipr (gastric inhibitory polypeptide receptor): Gipr<tm1Yse>/Gipr<tm1Yse> PMID:10611300
- Ldlr (low density lipoprotein receptor): Ldlr<tm1Her>/Ldlr<tm1Her> PMID:16127462; Ldlr<tm1Her>/Ldlr<+> PMID:16127462
- Candy: Candy/Candy
- Crtc1 (CREB regulated transcription coactivator 1): Crtc1<Gt(XK522)Byg>/Crtc1<Gt(XK522)Byg> PMID:18758446
- Hlb290: Hlb290/?
- Alms1 (ALMS1, centrosome and basal body associated): Alms1<Gt(XH152)Byg>/Alms1<Gt(XH152)Byg> PMID:16000322; Alms1<bbb>/Alms1<bbb>; Alms1<foz>/Alms1<foz> PMID:16516152
- Stxbp3 (syntaxin binding protein 3): Stxbp3<tm1Jpes>/Stxbp3<+> PMID:15734838
- Snap25 (synaptosomal-associated protein 25): Snap25<tm1.1Bark>/Snap25<tm1.1Bark> PMID:26195742
- Rab37 (RAB37, member RAS oncogene family): Rab37<tm1Hsliu>/Rab37<tm1Hsliu> PMID:36109708
- Irs2 (insulin receptor substrate 2): Irs2<tm1Tka>/Irs2<tm1Tka> PMID:12810606; Irs2<tm1Mfw>/Irs2<tm1Mfw> PMID:14617753; Irs2<M1Btlr>/Irs2<M1Btlr>
- Rbm4 (RNA binding motif protein 4): Rbm4<tm1Wtarn>/Rbm4<tm1Wtarn> PMID:23129807
- Mgat4a (mannoside acetylglucosaminyltransferase 4, isoenzyme A): Mgat4a<tm1.1Jxm>/Mgat4a<tm1.1Jxm> PMID:16377570
- glu5: glu5/glu5 PMID:12955145
- Rgsc25: Rgsc25/Rgsc25<+>
- Neurod1 (neurogenic differentiation 1): Neurod1<tm1Mjts>/Neurod1<tm1Mjts> PMID:9308961; Neurod1<tm1Jle>/Neurod1<tm1Jle> PMID:10398678; Neurod1<tm1Mjts>/Neurod1<tm1Mjts> PMID:10639171
- Ctsb (cathepsin B): Ctsb<tm1Jde>/Ctsb<tm1Jde> PMID:19664906; Ctsb<tm1Jde>/Ctsb<+> PMID:19664906
- Insr (insulin receptor): Insr<tm1Dac>/Insr<tm1Dac> PMID:8528241; Insr<tm1Jja>/Insr<tm1Jja> PMID:8612577; Insr<tm1Shs>/Insr<+> PMID:15713666; 3 more
- Cacna1e (calcium channel, voltage-dependent, R type, alpha 1E subunit): Cacna1e<tm1.1Tsch>/Cacna1e<tm1.1Tsch> PMID:11923483
- Pik3r1 (phosphoinositide-3-kinase regulatory subunit 1): Pik3r1<tm1.1Geno>/Pik3r1<+> PMID:26974159
- Aida (axin interactor, dorsalization associated): Aida<tm1.1Scli>/Aida<tm1.1Scli> PMID:29617643
- Mc4r (melanocortin 4 receptor): Mc4r<Glu3>/Mc4r<+> PMID:12955145; Mc4r<tm1Dhu>/Mc4r<tm1Dhu> PMID:9019399
- Candy3: Candy3/Candy3
- Oca2 (oculocutaneous albinism II): Oca2<p-30PUb>/Oca2<p-x> PMID:15051828
- Gena346: Gena346/Gena346<+>
- Lipe (lipase E, hormone sensitive type): Lipe<tm1Land>/Lipe<tm1Land> PMID:12835327
- Arfgef3 (ARFGEF family member 3): Arfgef3<tm1Hong>/Arfgef3<tm1Hong> PMID:24711543
- Mir10b (microRNA 10b): Mir10b<em1Rosay>/Mir10b<em1Rosay> PMID:37723933
- Tlr3 (toll-like receptor 3): Tlr3<tm1Flv>/Tlr3<tm1Flv> PMID:18223009
- Nmu (neuromedin U): Nmu<tm1Mko>/Nmu<tm1Mko> PMID:15448684
- Prlh (prolactin releasing hormone): Prlh<tm2Smln>/Prlh<tm2Smln> PMID:25176149
- Ctss (cathepsin S): Ctss<tm1Eae>/Ctss<tm1Eae> PMID:19664906; Ctss<tm1Eae>/Ctss<+> PMID:19664906
- Rgsc160: Rgsc160/Rgsc160<+>
- Sim1 (single-minded family bHLH transcription factor 1): Sim1<Rgsc646>/Sim1<+>
- Sirt3 (sirtuin 3): Sirt3<tm1.1Fwa>/Sirt3<tm1.1Fwa> PMID:21856199
- Col5a3 (collagen, type V, alpha 3): Col5a3<tm1Dgr>/Col5a3<tm1Dgr> PMID:21293061
- Dnajc3 (DnaJ heat shock protein family (Hsp40) member C3): Dnajc3<tm8663Wcl>/Dnajc3<tm8663Wcl> PMID:15793246
- Glis3 (GLIS family zinc finger 3): Glis3<tm1Amj>/Glis3<tm1Amj> PMID:19273592; Glis3<tm1.2Chan>/Glis3<tm1.2Chan> PMID:21786021
- Ins2 (insulin II): Ins2<Akita>/Ins2<+> PMID:17334640; Ins2<Akita>/Ins2<+> PMID:9133560; Ins2<Akita>/Ins2<Akita> PMID:9593767; 7 more
- Npy1r (neuropeptide Y receptor Y1): Npy1r<tm1Tped>/Npy1r<tm1Tped> PMID:11287097
- Rps6kb1 (ribosomal protein S6 kinase B1): Rps6kb1<tm1Gtho>/Rps6kb1<tm1Gtho> PMID:11140689
- Aldh1b1 (aldehyde dehydrogenase 1 family, member B1): Aldh1b1<tm1.1(KOMP)Vlcg>/Aldh1b1<tm1.1(KOMP)Vlcg> PMID:26518685
- Cpe (carboxypeptidase E): Cpe<fat>/Cpe<fat> PMID:2250094
- Pck1 (phosphoenolpyruvate carboxykinase 1, cytosolic): Pck1<tm1.1Lre>/Pck1<tm1.1Lre> PMID:11792850
- Sqstm1 (sequestosome 1): Sqstm1<tm1Keta>/Sqstm1<tm1Keta> PMID:18083104
- Lepr (leptin receptor): Lepr<Tg(Mth11)1Aig>/Lepr<Tg(Mth11)1Aig> PMID:10708583; Lepr<db>/Lepr<db> PMID:15685168; Lepr<db-Pas>/Lepr<db-Pas> PMID:3882910; 19 more
- Adipor2 (adiponectin receptor 2): Adipor2<tm1Tka>/Adipor2<tm1Tka> PMID:17268472
- Bscl2 (BSCL2 lipid droplet biogenesis associated, seipin): Bscl2<tm1Geno>/Bscl2<tm1Geno> PMID:23680914
- Lep (leptin): Lep<ob>/Lep<ob> PMID:15201286; Lep<ob>/Lep<ob> PMID:11078464; Lep<ob>/Lep<ob> PMID:12136396; 4 more
- Adra1b (adrenergic receptor, alpha 1b): Adra1b<tm1Cta>/Adra1b<tm1Cta> PMID:14581480
- Fgl1 (fibrinogen-like protein 1): Fgl1<tm1Cuko>/Fgl1<tm1Cuko> PMID:23483972
- Hnf1b (HNF1 homeobox B): Hnf1b<tm2Ics>/Hnf1b<+> PMID:33527355
- Hlb289: Hlb289/?
- Rapgef3 (Rap guanine nucleotide exchange factor (GEF) 3): Rapgef3<tm1Skc>/Rapgef3<tm1Skc> PMID:23825225
- Bmal1 (basic helix-loop-helix ARNT like 1): Bmal1<tm1.2Shbi>/Bmal1<tm1.2Shbi> PMID:21966465
- Tnni3k (TNNI3 interacting kinase): Tnni3k<B>/Tnni3k<B> PMID:37628941
- Mfap2 (microfibrillar-associated protein 2): Mfap2<tm1a(KOMP)Wtsi>/Mfap2<tm1a(KOMP)Wtsi> PMID:27445989
- Candy5: Candy5/Candy5 PMID:19505327
- Ghr (growth hormone receptor): Ghr<tm1Mwat>/Ghr<tm1Mwat> PMID:15601831; Ghr<tm2Mwat>/Ghr<tm2Mwat> PMID:15601831
- Pex1 (peroxisomal biogenesis factor 1): Pex1<tm1.1Hrw>/Pex1<tm1.1Hrw> PMID:31207289
- a (nonagouti): A<y>/a PMID:5468422
- Prkaa2 (protein kinase, AMP-activated, alpha 2 catalytic subunit): Prkaa2<tm1.1Vio>/Prkaa2<tm1.1Vio> PMID:12511592
- Gls007: Gls007/Gls007<+> PMID:18056790
- Npbwr1 (neuropeptides B/W receptor 1): Npbwr1<tm1Rck>/Npbwr1<tm1Rck> PMID:12925742
- Manf (mesencephalic astrocyte-derived neurotrophic factor): Manf<tm1a(KOMP)Wtsi>/Manf<tm1a(KOMP)Wtsi> PMID:24726366
- Mir375 (microRNA 375): Mir375<tm1Stf>/Mir375<tm1Stf> PMID:19289822
- Adipoq (adiponectin, C1Q and collagen domain containing): Adipoq<tm1Ish>/Adipoq<tm1Ish> PMID:12068289
- Ctf1 (cardiotrophin 1): Ctf1<tm1Msd>/Ctf1<tm1Msd> PMID:21803294
- Rbm4b (RNA binding motif protein 4B): Rbm4b<tm1Wtarn>/Rbm4b<tm1Wtarn> PMID:23129807
- Insl5 (insulin-like 5): Insl5<tm1Imad>/Insl5<tm1Imad> PMID:22822165
- Pdcd1lg2 (programmed cell death 1 ligand 2): Pdcd1lg2<tm3Shr>/Pdcd1lg2<tm3Shr> PMID:16606670
- Sh2b1 (SH2B adaptor protein 1): Sh2b1<tm1Lr>/Sh2b1<tm1Lr> PMID:15314154; Sh2b1<tm1Lr>/Sh2b1<+> PMID:15314154
- Trp53inp1 (transformation related protein 53 inducible nuclear protein 1): Trp53inp1<tm1Acar>/Trp53inp1<tm1Acar> PMID:25828351
- Angptl6 (angiopoietin-like 6): Angptl6<tm1Yo>/Angptl6<tm1Yo> PMID:15778720
- Gck (glucokinase): Gck<tm1Ts>/Gck<+> PMID:7553875; Gck<tm1Efr>/Gck<+> PMID:7665557; Gck<tm1Tka>/Gck<tm1Tka> PMID:8530440; 33 more
- Pparg (peroxisome proliferator activated receptor gamma): Pparg<tm2(tTA)Yba>/Pparg<+> PMID:17921248
- Hnf1a (HNF1 homeobox A): Hnf1a<tm1.1Ylee>/Hnf1a<tm1.1Ylee> PMID:9566924; Hnf1a<tm1.1Ylee>/Hnf1a<tm2Ylee> PMID:12529398
- Ide (insulin degrading enzyme): Ide<Gt(OST132429)Lex>/Ide<Gt(OST132429)Lex> PMID:12634421
- Pedm35: Pedm35/Pedm35<+>
- Afmid (arylformamidase): Afmid<tm1a(EUCOMM)Wtsi>/Afmid<tm1a(EUCOMM)Wtsi> PMID:26432886
- Pdx1 (pancreatic and duodenal homeobox 1): Pdx1<tm1.1Stof>/Pdx1<tm1.1Stof> PMID:19487809; Pdx1<tm1Cvw>/Pdx1<tm1.1Stof> PMID:19487809
- Plscr3 (phospholipid scramblase 3): Plscr3<tm1Sims>/Plscr3<tm1Sims> PMID:15328404
- Trh (thyrotropin releasing hormone): Trh<tm1Mmt>/Trh<tm1Mmt> PMID:9380725
- Gena396: Gena396/Gena396<+>
- Akt2 (Akt serine/threonine kinase 2): Akt2<tm1Rsg>/Akt2<tm1Rsg> PMID:12843127; Akt2<tm1.1Mbb>/Akt2<tm1.1Mbb> PMID:11387480; Akt2<tm1Hem>/Akt2<tm1Hem> PMID:16923958; 1 more

Phenotype: hyperglycemia
abnormally high concentration of glucose in the blood; generally refers to a pathological state
Identifier: MP:0001559
Synonyms: high blood glucose levels; hyperglycaemia; Increased Blood Glucose Level
Parent terms: is a increased circulating glucose level
